Factor: ELK4 (ETS transcription factor ELK4) (part 3 of 3)
Species: Homo sapiens
Database: GTRD 20.06
Method: at least one ChIP-seq meta-cluster of the factor in the promoter, -1000 to +100 bp from the transcription start site

Bound genes, continued:
POLDIP3, POLE, POLG2, POLI, POLK, POLL, POLQ, POLR1B, POLR1C, POLR1E, POLR1F, POLR1HASP, POLR2B, POLR2C, POLR2D, POLR2E, POLR2F, POLR2G, POLR2H, POLR2I, POLR2J4, POLR2K, POLR2M, POLR3A, POLR3B,
POLR3C, POLR3D, POLR3F, POLR3GL, POLR3H, POLR3K, POLRMT, POM121, POM121C, POMP, POMT2, POP1, POP4, POP5, POP7, POR, POT1, POU2F1, POU2F3, POU6F2, PPAN, PPAN-P2RY11, PPAT, PPEF1, PPFIA2-AS1,
PPFIA3, PPHLN1, PPIA, PPIB, PPID, PPIEL, PPIG, PPIH, PPIL3, PPIL4, PPIP5K2, PPM1B, PPM1D, PPM1G, PPME1, PPP1CA, PPP1R10, PPP1R11, PPP1R12C, PPP1R15A, PPP1R15B, PPP1R16A, PPP1R18, PPP1R35, PPP1R36,
PPP1R37, PPP1R7, PPP1R9B, PPP2CB, PPP2R1A, PPP2R3C, PPP2R5B, PPP2R5C, PPP2R5E, PPP3R1, PPP4C, PPP4R1, PPP4R3A, PPP4R3B, PPP4R3B-DT, PPP5D1P, PPP6C, PPP6R1, PPP6R3, PPT2, PPWD1, PQBP1, PRADC1, PRAF2, PRAME,
PRAME-AS, PRANCR, PRCC, PRCP, PRDM10, PRDM4, PRDX1, PRDX5, PRECSIT, PRELID1, PREPL, PRIM2, PRKAA1, PRKAB1, PRKACB, PRKAG1, PRKAR1A, PRKCH, PRKCI, PRKCSH, PRKD2, PRKDC, PRKRIP1, PRLR, PRMT1,
PRMT3, PRMT6, PRMT7, PRMT9, PROCR, PRORP, PROSER1, PROSER3, PRP4K, PRPF18, PRPF19, PRPF3, PRPF31, PRPF38A, PRPF38B, PRPF4, PRPF40B, PRPF6, PRPF8, PRPSAP1, PRR13, PRR14L, PRRC2B, PRRG2, PRRT1,
PRRT2, PRSS21, PRSS27, PRUNE1, PSCA, PSENEN, PSKH1, PSKH2, PSMA1, PSMA3-AS1, PSMA5, PSMA6, PSMB1, PSMB3, PSMB4, PSMB5, PSMB7, PSMC1, PSMC2, PSMC3IP, PSMC4, PSMC6, PSMD10, PSMD11, PSMD12,
PSMD13, PSMD14, PSMD14-DT, PSMD2, PSMD3, PSMD4, PSMD6, PSMD7, PSMD7-DT, PSMD8, PSMD9, PSME3, PSME3IP1, PSME4, PSMF1, PSMG2, PSMG3, PSMG3-AS1, PSORS1C1, PSPH, PSRC1, PSTK, PTBP1, PTBP3, PTCD1,
PTDSS1, PTER, PTGER4, PTGES, PTGES2, PTGR2, PTGR3, PTGS2, PTK2, PTK2B, PTK6, PTK7, PTP4A1, PTP4A2, PTPA, PTPN1, PTPN11, PTPN12, PTPN14, PTPN18, PTPN21, PTPN23, PTPN23-DT, PTPRF, PTPRM,
PTRH1, PTRH2, PTRHD1, PTS, PTTG1IP, PUF60, PUM2, PUM3, PURB, PUS1, PUS7L, PUSL1, PVR, PVT1, PWP1, PWWP3A, PXMP2, PXN-AS1, PYCR2, PYGO2, PYM1, PYROXD1, QNG1, QPCTL, QRICH1,
QSER1, QTRT1, R3HCC1L, R3HDM2, R3HDM2-DT, RAB11A, RAB11B, RAB11FIP1, RAB11FIP2, RAB14, RAB18, RAB1B, RAB24, RAB27A, RAB2B, RAB3A, RAB3D, RAB3GAP2, RAB3IP, RAB3IP-DT, RAB40C, RAB4B, RAB5A, RAB5B, RAB5C,
RAB5IF, RAB7A, RAB8A, RABEP2, RABEPK, RABGAP1, RABGAP1L, RABGEF1, RABGGTA, RABGGTB, RABL2A, RABL2B, RABL6, RAC1, RACGAP1, RACK1, RAD1, RAD17, RAD18, RAD23A, RAD23B, RAD50, RAD51, RAD51-AS1, RAD51AP1,
RAD51AP2, RAD51C, RAD51D, RAD52, RAD54L, RAD9A, RAD9B, RAE1, RAET1E, RAET1K, RAG1, RAI14, RALA, RALGAPA1, RALGAPB, RALGDS, RALGPS1, RALY, RAMAC, RAN, RANBP1, RANBP10, RANGAP1, RANGRF, RAP2A,
RAP2C, RAP2C-AS1, RAPGEF6, RAPH1, RARA, RARS1, RARS2, RASAL2, RASAL2-AS1, RASGRP2, RASSF1, RB1, RB1-DT, RB1CC1, RBAK, RBAK-RBAKDN, RBBP4, RBBP5, RBBP7, RBCK1, RBIS, RBKS, RBL1, RBM12, RBM15-AS1,
RBM18, RBM19, RBM22, RBM25, RBM28, RBM3, RBM34, RBM39, RBM42, RBM45, RBM47, RBM48, RBM6, RBM8A, RBMS3-AS3, RBMX2, RBMXL1, RBSN, RC3H2, RCAN1, RCC1, RCC1L, RCCD1, RCE1, RCHY1,
RCOR3, RDH10, RDH10-AS1, RDH13, RDX, RECQL, RECQL5, REEP3, REG4, RELA, RER1, RERE, RETREG1, RETREG2, RETREG3, RETSAT, REXO1, REXO4, REXO5, RFC1, RFC2, RFC3, RFC4, RFC5, RFESD,
RFNG, RFWD3, RFX1, RFX3, RFX5, RFX5-AS1, RFXANK, RGL2, RGP1, RGS10, RGS5, RGS9, RHBDD2, RHEBL1, RHOBTB2, RHOBTB3, RHOC, RHOF, RHOQ, RHOT2, RHPN1, RHPN1-AS1, RIBC1, RIC8A, RIC8B,
RIDA, RILPL2, RIMKLB, RIMOC1, RIN1, RING1, RINL, RIOK1, RIOK2, RIOK3, RLF, RLIG1, RLIM, RMC1, RMDN1, RMDN3, RMI2, RMND1, RMND5B, RMP24, RMRP, RN7SK, RN7SKP114, RN7SKP175, RN7SL181P,
RN7SL346P, RN7SL472P, RN7SL521P, RN7SL525P, RN7SL736P, RN7SL784P, RN7SL832P, RNA5SP155, RNA5SP18, RNA5SP21, RNASEH1, RNASEH1-DT, RNASEH2A, RNASEK, RNASEK-C17orf49, RNF113A, RNF115, RNF121, RNF123, RNF13, RNF139, RNF139-DT, RNF14, RNF167, RNF168,
RNF181, RNF185, RNF20, RNF207, RNF213-AS1, RNF214, RNF216, RNF216P1, RNF224, RNF25, RNF34, RNF38, RNF39, RNF4, RNF40, RNF41, RNF6, RNFT1, RNFT1-DT, RNFT2, RNGTT, RNH1, RNMT, RNPEP, RNPEPL1,
RNPS1, RNU11, RNU12, RNU2-17P, RNU2-2, RNU4ATAC, RNU5A-1, RNU5B-1, RNU5D-1, RNU5E-1, RNU5F-1, RNU6-316P, RNU6-9, RNU6-92P, RNU6-993P, RNU6ATAC, RNU7-27P, RO60, ROBO3, ROCK2, ROMO1, RORA-AS1, RP2, RPA2, RPA3,
RPAIN, RPAP1, RPE, RPF1, RPF2, RPGR, RPGRIP1L, RPIA, RPL10, RPL10A, RPL11, RPL12, RPL13, RPL13A, RPL13P5, RPL15, RPL18, RPL18A, RPL19, RPL21, RPL22L1, RPL23, RPL23A, RPL23AP7, RPL23AP79,
RPL23AP82, RPL24, RPL26, RPL26L1, RPL26L1-AS1, RPL27, RPL27A, RPL28, RPL29, RPL3, RPL30, RPL31, RPL31P16, RPL32, RPL32P3, RPL34, RPL34-DT, RPL35, RPL35A, RPL35P6, RPL36, RPL36A, RPL36A-HNRNPH2, RPL36AL, RPL37,
RPL37A, RPL37A-DT, RPL38, RPL39, RPL4, RPL41, RPL5, RPL6, RPL7, RPL7A, RPL7L1, RPL8, RPL9, RPL9P24, RPLP0, RPLP1, RPLP2, RPN2, RPP14, RPP38, RPP38-DT, RPRD1A, RPRD1B, RPS10, RPS10-NUDT3,
RPS11, RPS12, RPS13, RPS14, RPS15, RPS16, RPS17, RPS18, RPS19, RPS19BP1, RPS20, RPS20P28, RPS21, RPS21-DT, RPS23, RPS25, RPS26, RPS27, RPS27A, RPS27L, RPS3, RPS3A, RPS4X, RPS5, RPS6,
RPS6KA3, RPS6KB2, RPS6KC1, RPS7, RPS9, RPSA, RPSAP31, RRAGA, RRAS, RRAS2, RRM1, RRM2B, RRN3, RRP12, RRP15, RRP8, RRP9, RRS1, RRS1-DT, RSBN1, RSL1D1, RSL24D1, RSPH1, RSPH1-DT, RSPH3,
RSPRY1, RSRC1, RSRC2, RSRP1, RSU1, RTEL1, RTEL1-TNFRSF6B, RTF1, RTF2, RTKN, RTKN2, RTL10, RTL8A, RTL8C, RTN4, RTRAF, RTTN, RUBCN, RUSC1, RUSC1-AS1, RUSC2, RUSF1, RUSF1-DT, RUVBL1, RUVBL2,
RWDD1, RWDD2A, RWDD2B, RXFP4, RXRB, RXYLT1, RYK, RYR2, S100A1, S100A11, S100A13, S100A14, S100A16, S100A2, S100PBP, SAAL1, SACK1A, SACK1G, SACK1H, SACM1L, SAE1, SAFB, SAFB2, SAMD15, SAMD4A,
SAMD4B, SAMD9, SAP130, SAP18, SAP30BP, SAR1A, SAR1B, SARS1, SARS2, SART1, SART3, SASS6, SAT1, SAT1-DT, SAXO1, SAXO2, SAYSD1, SBDSP1, SBK1, SBNO1, SBNO1-AS1, SBNO2, SCAF1, SCAF11, SCAMP1,
SCAMP2, SCAMP3, SCAMP4, SCAMP5, SCAND3, SCAND3-AS1, SCAP, SCARNA13, SCARNA16, SCARNA17, SCARNA2, SCAT1, SCAT2, SCFD1, SCFD2, SCIRT, SCLT1, SCMH1-DT, SCML1, SCO1, SCP2, SCRN3, SCYL3, SDAD1, SDCBP2-AS1,
SDCCAG8, SDE2, SDF2, SDF2L1, SDF4, SDHAF1, SDHAF2, SDHAF3, SDHB, SDHC, SDHD, SDR39U1, SDSL, SEC11A, SEC11C, SEC13, SEC14L1, SEC16A, SEC1P, SEC22B, SEC22C, SEC23A, SEC23B, SEC23IP, SEC24A,
SEC24C, SEC31A, SEC61B, SEC61G, SEC61G-DT, SECISBP2, SECISBP2L, SEL1L, SELENOF, SELENOH, SELENOI, SELENOK, SELENOS, SELENOT, SEMA3B, SEMA4B, SENP1, SENP2, SENP5, SENP7, SEPHS1, SEPSECS, SEPTIN1, SEPTIN10, SEPTIN7,
SEPTIN7-DT, SEPTIN9, SERBP1, SERGEF, SERINC1, SERINC3, SERINC4, SERP1, SERPINB1, SERPINB2, SERPINB5, SERPINB8, SERPINE1, SERPINH1, SERPINI1, SERTAD1, SERTAD3, SET, SETD3, SETD4, SETD5, SETD6, SETD9, SETDB1, SETX,
SF1, SF3A1, SF3A2, SF3A3, SF3B1, SF3B2, SF3B3, SF3B4, SF3B5, SF3B6, SFI1, SFR1, SFSWAP, SFT2D1, SFT2D3, SFXN1, SFXN4, SGK1, SGMS1, SGO1, SGO2, SGPL1, SGPP1, SGTA, SH2B1,
SH2B2, SH2D3A, SH2D5, SH2D7, SH3BP5L, SH3PXD2B, SHANK2, SHARPIN, SHC1, SHC4, SHISA5, SHKBP1, SHMT2, SHOC1, SHOC2, SHPK, SHQ1, SIDT2, SIGIRR, SIGMAR1, SIKE1, SIM2, SIN3A, SIPA1, SIPA1L3,
SIRAL2, SIRT3, SIRT4, SIRT6, SKA1, SKAP2, SKIC2, SKIC8, SKIDA1, SKP2, SLBP, SLC11A2, SLC12A1, SLC12A2, SLC12A2-DT, SLC15A4, SLC16A13, SLC16A3, SLC16A5, SLC16A6, SLC19A1, SLC19A2, SLC1A3, SLC20A1, SLC20A2,
SLC22A4, SLC24A1, SLC25A11, SLC25A14, SLC25A15, SLC25A16, SLC25A19, SLC25A20, SLC25A22, SLC25A24, SLC25A25, SLC25A32, SLC25A33, SLC25A38, SLC25A40, SLC25A44, SLC25A45, SLC25A46, SLC25A5, SLC25A5-AS1, SLC25A53, SLC26A11, SLC26A2, SLC26A6, SLC27A3,
SLC27A4, SLC27A5, SLC29A2, SLC2A3, SLC2A4, SLC2A6, SLC2A8, SLC30A5, SLC30A6, SLC30A6-DT, SLC30A7, SLC30A9, SLC31A1, SLC33A1, SLC33A2, SLC35A1, SLC35A2, SLC35A3, SLC35A4, SLC35A5, SLC35B1, SLC35B3, SLC35B4, SLC35E1, SLC35E3,
SLC35F5, SLC35F6, SLC35G1, SLC35G2, SLC35H1, SLC36A1, SLC37A3, SLC38A1, SLC38A10, SLC38A12, SLC38A2, SLC38A6, SLC38A9, SLC39A1, SLC39A11, SLC39A13, SLC39A3, SLC39A6, SLC39A7, SLC39A9, SLC3A2, SLC41A3, SLC41A3-AS1, SLC44A1, SLC44A2,
SLC45A4, SLC48A1, SLC49A4, SLC4A1AP, SLC4A2, SLC4A7, SLC50A1, SLC52A2, SLC5A6, SLC60A2, SLC60A2-DT, SLC61A1, SLC67A1, SLC6A15, SLC6A6, SLC75A1, SLC7A6, SLC7A6OS, SLC7A7, SLC9A1, SLC9A6, SLC9A8, SLC9B1, SLFN5, SLIRP,
SLK, SLPI, SLTM, SLU7, SLX4, SLX4IP, SLX9, SMAD5, SMAD7, SMAP2, SMARCAD1, SMARCAD1-DT, SMARCAL1, SMARCC1, SMARCC2, SMARCD1, SMARCD2, SMARCE1, SMC1A, SMC2, SMC3, SMC4, SMC5, SMC6, SMCO4,
SMCR8, SMG5, SMG6, SMG7, SMG7-AS1, SMG8, SMIM10, SMIM12, SMIM13, SMIM14, SMIM14-DT, SMIM15, SMIM19, SMIM2-AS1, SMIM20, SMIM26, SMIM7, SMPD1, SMS, SMTN, SMU1, SMUG1, SNAP23, SNAP25-AS1, SNAP29,
SNAP47, SNAPC2, SNAPC4, SNAPC5, SND1, SNF8, SNHG1, SNHG10, SNHG11, SNHG17, SNHG19, SNHG20, SNHG21, SNHG25, SNHG3, SNHG32, SNHG5, SNHG7, SNIP1, SNORA14B, SNORA21, SNORA50C, SNORA57, SNORA63B, SNORA9,
SNORD101, SNORD104, SNORD118, SNORD12C, SNORD13, SNORD15A, SNORD25, SNORD26, SNORD27, SNORD42B, SNORD43, SNORD45C, SNORD48, SNORD54, SNORD59A, SNORD60, SNORD84, SNORD95, SNRNP200, SNRNP25, SNRNP27, SNRNP35, SNRNP40, SNRNP70, SNRPA,
SNRPA1, SNRPA1-DT, SNRPB, SNRPB2, SNRPC, SNRPD1, SNRPD2, SNRPD3, SNRPE, SNRPG, SNTB2, SNU13, SNUPN, SNW1, SNX1, SNX10, SNX11, SNX12, SNX14, SNX16, SNX17, SNX19, SNX24, SNX29, SNX3,
SNX30, SNX30-DT, SNX5, SNX8, SOCS4, SOCS5, SOCS7, SON, SOS1, SOWAHC, SOX2-OT, SOX6, SP1, SP110, SP140L, SP2, SP3, SP4, SPACA5, SPACDR, SPAG5, SPAG7, SPAG9, SPANXB1, SPATA1,
SPATA17, SPATA2, SPATA33, SPEF2, SPEN, SPG11, SPG21, SPHK2, SPICE1, SPIN2B, SPIN3, SPINK13, SPINK4, SPNS1, SPOPL, SPOUT1, SPPL2A, SPRED2, SPRING1, SPRR2C, SPRY1, SPRY2, SPRY4, SPRYD3, SPSB1,
SPSB3, SPTAN1, SPTLC1, SPTLC2, SPTY2D1, SQOR, SQSTM1, SRA1, SRBD1, SRCAP-AS1, SRD5A1, SREK1, SREK1IP1, SRFBP1, SRGAP1, SRGAP3, SRI, SRP14, SRP14-DT, SRP19, SRP54, SRP68, SRPRA, SRR, SRRM5,
SRRT, SRSF1, SRSF3, SRSF4, SRSF5, SRSF7, SRSF8, SRSF9, SS18, SS18L2, SSBP1, SSH2, SSH3, SSNA1, SSR1, SSR2, SSR3, SSR4, SSRP1, SSU72, SSU72-AS1, ST13, ST20, ST20-MTHFS, ST3GAL1,
ST3GAL4, ST6GALNAC1, ST7L, STAG1, STAG1-DT, STAG2, STAG3L5P, STAM, STAM-DT, STAM2, STAMBPL1, STARD10, STARD3, STAT1, STAT2, STAT3, STAT6, STAU1, STEEP1, STIL, STING1, STIP1, STK11IP, STK16, STK24,
STK25, STK35, STK36, STK38L, STK4, STK4-DT, STK40, STKLD1, STMN3, STMP1, STN1, STOML1, STOML2, STON2, STPG2, STRADA, STRAP, STT3A, STT3A-AS1, STUB1, STUB1-DT, STX10, STX12, STX16, STX16-NPEPL1,
STX4, STX6, STX8, STXBP1, STXBP5-AS1, STYXL1, SUB1, SUCLG1, SUDS3, SUGCT, SUGT1, SUGT1-DT, SUOX, SUPT16H, SUPT20H, SUPT3H, SUPT4H1, SUPT5H, SUPT6H, SUPT7L, SUPV3L1, SURF1, SURF2, SURF4, SVIL-AS1,
SWAP70, SWI5, SYAP1, SYCE3, SYF2, SYMPK, SYNCRIP, SYNGAP1, SYNGR4, SYNJ1, SYNJ2, SYNJ2BP, SYNJ2BP-COX16, SYP, SYS1, SYS1-DBNDD2, SYT11, SYT5, SYT7, SYVN1, SZRD1, SZT2, TAB1, TAB2, TAB3,
TACC2, TACC3, TACO1, TADA1, TADA3, TAF1, TAF10, TAF11, TAF12, TAF13, TAF1A, TAF1A-AS1, TAF1B, TAF1C, TAF1D, TAF2, TAF3, TAF4, TAF5, TAF5L, TAF6L, TAF7, TAF9, TAGAP-AS1, TAGLN,
TAMM41, TANK, TARDBP, TARS1, TARS2, TASOR2, TASP1, TATDN1, TATDN2, TATDN3, TAX1BP1, TAX1BP1-AS1, TBC1D10B, TBC1D12, TBC1D15, TBC1D16, TBC1D17, TBC1D19, TBC1D2, TBC1D22A, TBC1D25, TBC1D31, TBC1D9, TBCB, TBCCD1,
TBCK, TBK1, TBL1X, TBL1XR1, TBL3, TBP, TBPL1, TBX3, TCEA1, TCEA2, TCEANC, TCEANC2, TCF12, TCF7, TCIM, TCOF1, TCP11L1, TCTN3, TDG, TDP1, TDP2, TDRD3, TDRD7, TDRKH, TDRKH-AS1,
TEC, TECPR1, TECPR2, TEDC1, TEF, TEFM, Telomerase-vert, TENT2, TEP1, TEPSIN, TERC, TERF2, TES, TESC, TESK1, TEX10, TEX14, TEX22, TFAM, TFAP2A, TFAP2C, TFAP4, TFB1M, TFB2M, TFCP2,
TFF1, TFG, TFIP11, TFIP11-DT, TFPT, TGDS, TGFA, TGFBI, TGIF1, TGOLN2, TGS1, THAP1, THAP10, THAP11, THAP12, THAP2, THAP4, THAP5, THAP6, THAP7, THAP7-AS1, THAP8, THBS3, THBS4, THEM4,
THEM6, THOC2, THOC5, THRAP3, THTPA, THUMPD3, THUMPD3-AS1, TIAL1, TIGAR, TIGD1, TIGD4, TIGD6, TIGD7, TIMELESS, TIMM10, TIMM10B, TIMM13, TIMM17A, TIMM17B, TIMM22, TIMM23, TIMM23B, TIMM29, TIMM44, TIMM50,
TIMM8A, TIMM8B, TIMM9, TIMMDC1, TINF2, TIPARP, TIPE2, TIPIN, TIPRL, TIRAP, TJP2, TK2, TKFC, TLCD1, TLCD3B, TLE3, TLE4, TLK2, TLN1, TLX3, TM2D1, TM2D3, TM4SF1, TM4SF1-AS1, TM4SF19,
TM4SF19-AS1, TM9SF1, TM9SF2, TM9SF3, TM9SF4, TMA16, TMA7, TMBIM4, TMBIM6, TMC1, TMC6, TMC7, TMCO1, TMCO6, TMED1, TMED10, TMED2, TMED5, TMED7, TMED7-TICAM2, TMED8, TMED9, TMEM101, TMEM102, TMEM105,
TMEM106C, TMEM109-DT, TMEM11, TMEM11-DT, TMEM115, TMEM116, TMEM120A, TMEM126A, TMEM127, TMEM128, TMEM129, TMEM138, TMEM140, TMEM143, TMEM147, TMEM147-AS1, TMEM14A, TMEM14B, TMEM14B-DT, TMEM14C, TMEM161B, TMEM161B-DT, TMEM167A, TMEM167B, TMEM170A,
TMEM175, TMEM179B, TMEM183A, TMEM184A, TMEM184C, TMEM186, TMEM198, TMEM198B, TMEM203, TMEM205, TMEM208, TMEM209, TMEM214, TMEM216, TMEM222, TMEM223, TMEM230, TMEM232, TMEM234, TMEM242, TMEM248, TMEM250, TMEM258, TMEM259, TMEM267,
TMEM268, TMEM30A-DT, TMEM33, TMEM38A, TMEM39A, TMEM41A, TMEM41B, TMEM42, TMEM43, TMEM44, TMEM60, TMEM62, TMEM63B, TMEM67, TMEM68, TMEM69, TMEM70, TMEM79, TMEM87A, TMEM92, TMEM94, TMEM9B, TMF1, TMPO-AS1, TMPOP2,
TMPRSS3, TMSB4X, TMSB4XP4, TMTC3, TMUB1, TMUB2, TMX1, TMX2, TMX2-CTNND1, TMX3, TNFAIP1, TNFAIP8, TNFRSF10B, TNFRSF10D, TNFSF13, TNFSF9, TNIP1, TNIP2, TNKS, TNKS2, TNKS2-DT, TNPO1, TNPO3, TNRC6B, TNS2,
TOB2, TOE1, TOGARAM1, TOLLIP, TOLLIP-DT, TOMM20, TOMM20L, TOMM22, TOMM40, TOMM5, TOMM6, TOP1MT, TOP3A, TOP3B, TOP6BL, TOPBP1, TOR1A, TOR1AIP1, TOR1AIP2, TOR1B, TOR2A, TOX4, TP53, TP53BP1, TP53I3,
TP53RK, TPD52L2, TPGS1, TPI1P2, TPK1, TPM1, TPM3, TPM4, TPMT, TPP2, TPR, TPRA1, TPRG1L, TPRKB, TPRN, TPT1, TPX2, TRA2A, TRA2B, TRAF1, TRAF4, TRAF6, TRAF7, TRAFD1, TRAIP,
TRAM1, TRAM2, TRAM2-AS1, TRANK1, TRAPPC1, TRAPPC10, TRAPPC12, TRAPPC13, TRAPPC14, TRAPPC2, TRAPPC2B, TRAPPC4, TRAPPC5, TRAPPC6A, TRAPPC6B, TRAPPC8, TRBV13, TRCR1, TREX1, TRIB1, TRIB3, TRIM11, TRIM15, TRIM16, TRIM2,
TRIM23, TRIM24, TRIM26, TRIM27, TRIM28, TRIM33, TRIM35, TRIM37, TRIM39, TRIM4, TRIM41, TRIM44, TRIM46, TRIM47, TRIM5, TRIM56, TRIM69, TRIP10, TRIP11, TRIP12, TRIP13, TRIP4, TRIT1, TRMO, TRMT10A,
TRMT10C, TRMT11, TRMT112, TRMT13, TRMT2A, TRMT44, TRMT5, TRMT6, TRMU, TRNAU1AP, TRNT1, TRPC4AP, TRPM2, TRUB2, TSACC, TSC1, TSC2, TSC22D4, TSEN15, TSEN34, TSEN54, TSFM, TSG101, TSGA10, TSLIG1,
TSLIG2, TSLIG3B, TSN, TSNARE1, TSNAX, TSNAX-DISC1, TSNAX-DT, TSNAXIP1, TSPAN1, TSPAN10, TSPAN12, TSPAN19, TSPAN31, TSPAN6, TSR1, TSR2, TSR3, TSSC4, TSSK6, TTC1, TTC13, TTC14, TTC14-DT, TTC16, TTC17,
TTC19, TTC21B, TTC23, TTC32, TTC39A, TTC39B, TTC4, TTC7A, TTC9C, TTF1, TTF2, TTI1, TTI2, TTK, TTLL12, TTLL5, TTPAL, TUBA1B, TUBA1C, TUBA3FP, TUBAL3, TUBB4B, TUBB8P1, TUBG1, TUBGCP2,
TUBGCP3, TUBGCP4, TUBGCP6, TUFM, TULP4, TUSC2, TUSC3, TUT1, TUT7, TVP23B, TWF1, TWNK, TXLNA, TXN2, TXNDC12, TXNDC17, TXNDC9, TXNIP, TXNL4B, TXNRD1, TYK2, TYMP, TYMS, TYSND1, TYW1B,
TYW2, TYW5, TZMP1, U2AF1L4, U2AF2, U2SURP, U2SURP-AS1, U47924.2, UBA1, UBA2, UBA5, UBA52, UBA6, UBA6-DT, UBALD1, UBAP1, UBAP2, UBAP2L, UBC, UBE2A, UBE2B, UBE2D3, UBE2E3, UBE2J2, UBE2M,
UBE2N, UBE2Q1, UBE2T, UBE2V1, UBE2V1P4, UBE2V2, UBE2Z, UBE3B, UBE4A, UBFD1, UBIAD1, UBL5, UBL7, UBL7-DT, UBN2, UBOX5, UBP1, UBQLN4, UBR1, UBR2, UBR4, UBR5, UBR7, UBXN1, UBXN11,
UBXN2A, UBXN2B, UBXN4, UBXN6, UBXN8, UCA1, UCHL5, UCK1, UCK2, UCKL1, UCP2, UFC1, UFD1, UFD1-AS1, UFL1, UFM1, UFSP2, UGDH, UGDH-AS1, UGGT1, UGGT2, UHMK1, UIMC1, ULBP1, ULK3,
ULK4, UMAD1, UMPS, UNC45A, UNC50, UNK, UNKL, UPF1, UPF2, UPF3A, UQCC1, UQCC4, UQCC5, UQCC6, UQCR10, UQCR11, UQCRH, UQCRQ, URB2, URI1, URM1, UROS, USB1, USE1, USF1,
USO1, USP1, USP10, USP11, USP16, USP19, USP20, USP22, USP24, USP27X, USP27X-DT, USP3, USP3-AS1, USP30, USP32, USP33, USP34, USP34-DT, USP35, USP36, USP39, USP4, USP42, USP43, USP48,
USP49, USP54, USP7, USP8, USP9X, USPL1, UTP11, UTP14A, UTP15, UTP18, UTP23, UTP25, UTP3, UTP6, UTS2B, UVRAG, UVSSA, UXT, UXT-AS1, VAC14, VAMP4, VAMP7, VAMP8, VAPA, VARS1,
VARS2, VAV2, VCF1, VCF2, VCL, VCP, VCPKMT, VDAC2, VIPAS39, VIRMA, VIRMA-DT, VKORC1, VMA12, VMA21, VMA22, VMP1, VPS11, VPS13A-AS1, VPS13B, VPS13B-DT, VPS16, VPS18, VPS25, VPS26B, VPS26C,
VPS29, VPS33A, VPS33B, VPS33B-DT, VPS37A, VPS37B, VPS37C, VPS41, VPS45, VPS4B, VPS50, VPS51, VPS52, VPS53, VPS72, VPS8, VPS9D1, VRK3, VRTN, VSIR, VTA1, VTI1A, VTI1B, VTRNA1-1, VTRNA1-2,
VTRNA1-3, VWA3B, VWA5A, VWA5B2, VWA8, VWA8-AS1, WAC, WAPL-DT, WARS1, WARS2, WARS2-AS1, WAS, WASHC2A, WASHC2C, WASHC2FP, WASHC4, WASHC5, WASL, WASL-DT, WBP11, WBP2, WDCP, WDFY2, WDHD1, WDPCP,
WDR1, WDR11, WDR11-DT, WDR12, WDR18, WDR24, WDR25, WDR27, WDR3, WDR31, WDR33, WDR35, WDR35-DT, WDR36, WDR37, WDR38, WDR4, WDR41, WDR43, WDR44, WDR45, WDR45B, WDR48, WDR53, WDR54,
WDR55, WDR59, WDR5B, WDR5B-DT, WDR62, WDR70, WDR73, WDR74, WDR75, WDR77, WDR81, WDR82, WDR83, WDR83OS, WDR87, WDR90, WEE1, WEE2-AS1, WFDC3, WHR1, WIPF2, WIPI2, WNT10B, WRAP53, WRAP73,
WRNIP1, WWC1, WWP2, WWTR1, XAB2, XDH, XNDC1N, XPC, XPNPEP3, XPO6, XPOT, XRCC1, XRCC2, XRCC4, XRCC5, XRN2, XTBD1, YAE1, YAE1-DT, YAP1, YARS1, YBEY, YBX1, YBX3, YES1,
YIF1A, YIPF1, YIPF2, YIPF3, YIPF4, YIPF5, YIPF6, YIPF7, YJU2, YJU2B, YKT6, YLPM1, YME1L1, YPEL3, YRDC, YTHDC1, YTHDF2, YTHDF3, YWHAB, YWHAE, YWHAZ, YY1, YY1AP1, Y_RNA, Z93241.1,
Z93930.2, Z98752.4, ZACN, ZAR1L, ZBED11, ZBED3, ZBED3-AS1, ZBED5-AS1, ZBED6, ZBED8, ZBED8L, ZBTB11, ZBTB11-AS1, ZBTB12, ZBTB17, ZBTB21, ZBTB26, ZBTB34, ZBTB35, ZBTB37, ZBTB4, ZBTB43, ZBTB45, ZBTB48, ZBTB49,
ZBTB6, ZBTB9, ZC2HC1C, ZC3H10, ZC3H13, ZC3H15, ZC3H18, ZC3H3, ZC3H4, ZC3H7A, ZC3HC1, ZCCHC17, ZCCHC7, ZCCHC8, ZCCHC9, ZCRB1, ZCWPW1, ZCWPW2, ZDHHC12, ZDHHC16, ZDHHC24, ZDHHC4, ZDHHC5, ZDHHC6, ZDHHC7,
ZEB1, ZEB1-AS1, ZER1, ZFAND1, ZFAND2A, ZFAND2A-DT, ZFAND4, ZFAND5, ZFAND6, ZFAS1, ZFAT, ZFC3H1, ZFHX2, ZFHX3, ZFHX3-AS1, ZFP14, ZFP28, ZFP28-DT, ZFP36, ZFP36L1, ZFP62, ZFP64, ZFP91, ZFPL1, ZFX,
ZFX-AS1, ZFYVE16, ZFYVE19, ZGPAT, ZGRF1, ZKSCAN1, ZKSCAN2, ZKSCAN2-DT, ZKSCAN3, ZKSCAN4, ZKSCAN5, ZKSCAN8, ZMAT3, ZMAT5, ZMPSTE24, ZMYM6, ZNF10, ZNF101, ZNF106, ZNF107, ZNF112, ZNF114, ZNF12, ZNF121, ZNF133,
ZNF136, ZNF138, ZNF14, ZNF140, ZNF148, ZNF155, ZNF16, ZNF160, ZNF165, ZNF169, ZNF174, ZNF175, ZNF18, ZNF181, ZNF182, ZNF184, ZNF195, ZNF2, ZNF200, ZNF202, ZNF205, ZNF207, ZNF213, ZNF213-AS1, ZNF215,
ZNF221, ZNF222, ZNF223, ZNF224, ZNF225, ZNF225-AS1, ZNF226, ZNF227, ZNF229, ZNF23, ZNF230, ZNF230-DT, ZNF232, ZNF232-AS1, ZNF233, ZNF234, ZNF235, ZNF239, ZNF24, ZNF25, ZNF25-DT, ZNF250, ZNF251, ZNF252P, ZNF252P-AS1,
ZNF254, ZNF256, ZNF26, ZNF263, ZNF266, ZNF268, ZNF274, ZNF276, ZNF277, ZNF280A, ZNF280C, ZNF280D, ZNF281, ZNF283, ZNF284, ZNF286A, ZNF3, ZNF304, ZNF311, ZNF317, ZNF319, ZNF320, ZNF324, ZNF333, ZNF335,
ZNF337, ZNF33A, ZNF33B, ZNF34, ZNF341-AS1, ZNF343, ZNF35, ZNF350, ZNF354A, ZNF37BP, ZNF384, ZNF394, ZNF397, ZNF398, ZNF408, ZNF41, ZNF410, ZNF416, ZNF419, ZNF420, ZNF425, ZNF430, ZNF44, ZNF446, ZNF45,
ZNF451, ZNF461, ZNF470, ZNF470-DT, ZNF473, ZNF48, ZNF485, ZNF487, ZNF490, ZNF496, ZNF506, ZNF510, ZNF511, ZNF511-PRAP1, ZNF512, ZNF514, ZNF517, ZNF518A, ZNF524, ZNF529, ZNF529-AS1, ZNF530, ZNF540, ZNF544, ZNF546,
ZNF547, ZNF548, ZNF550, ZNF557, ZNF558, ZNF561, ZNF561-AS1, ZNF564, ZNF566, ZNF566-AS1, ZNF567, ZNF56P, ZNF571, ZNF573, ZNF575, ZNF576, ZNF579, ZNF580, ZNF581, ZNF584, ZNF585A, ZNF585B, ZNF586, ZNF587B, ZNF593,
ZNF594, ZNF594-DT, ZNF596, ZNF597, ZNF598, ZNF599, ZNF605, ZNF607, ZNF609, ZNF621, ZNF622, ZNF623, ZNF627, ZNF629, ZNF644, ZNF646, ZNF653, ZNF654, ZNF655, ZNF668, ZNF669, ZNF670, ZNF670-ZNF695, ZNF672, ZNF674,
ZNF674-AS1, ZNF678, ZNF680, ZNF684, ZNF687, ZNF688, ZNF689, ZNF691, ZNF691-DT, ZNF692, ZNF692-DT, ZNF696, ZNF697, ZNF7, ZNF70, ZNF700, ZNF701, ZNF721, ZNF74, ZNF740, ZNF764, ZNF766, ZNF768, ZNF770, ZNF776,
ZNF778, ZNF778-DT, ZNF780A, ZNF780B, ZNF785, ZNF787, ZNF79, ZNF791, ZNF805, ZNF808, ZNF81, ZNF816, ZNF816-ZNF321P, ZNF830, ZNF839, ZNF84, ZNF84-DT, ZNF860, ZNF865, ZNF875, ZNFX1, ZNHIT1, ZNHIT2, ZNRD2, ZNRF1,
ZPR1, ZRANB2, ZRANB2-DT, ZSCAN12, ZSCAN16, ZSCAN16-AS1, ZSCAN2, ZSCAN20, ZSCAN21, ZSCAN25, ZSCAN26, ZSCAN29, ZSCAN31, ZSCAN32, ZSCAN5A, ZSCAN5A-AS1, ZSCAN9, ZSWIM3, ZSWIM4, ZSWIM7, ZSWIM8, ZW10, ZWILCH, ZYX, ZZEF1,
ZZZ3
